Organism: Homo sapiens
Source: Harmonizome dataset CCLE Cell Line Gene Expression Profiles
Set type: cell line
Association: gene-cell line associations by differential expression of gene across cell lines
Measurement: gene expression by microarray

High expression (453):
GSX1, LAIR1, PAN3-AS1, CDK8, FLT3, FIGN, SMC4, C3orf80, CTSG, MYCBP2, MAFG, GTF3A, POLR1D, RNF6, ARL8B, ITGB2, DMXL2, PLCXD2, PAN3, H3-4, PRL, DENND1A, ALOX5AP, MCTP1, P2RY1,
PBX3, TUBGCP3, ZNF37A, HIP1, UBAC2, P4HB, LPO, TMEM170B, RPE, TRPM2, RASA3, SLC22A15, ARGLU1, MLST8, OSGEP, PPP4R3B, TENT5A, PPP1R27, USPL1, NUP58, FAN1, RNF123, TPP2, PCID2, KCNE1,
GZMH, ST7L, FAF1, SUPT3H, RUNX2, YARS1, SLC25A40, MCEMP1, TSNAX, SPATA9, PNRC2, CD14, TFAP2E, CA5BP1, DDO, ZNF521, CASP8AP2, MAPK14, ATG3, DPEP3, ANKRD10, ATP8B4, ASXL2, TFDP1, NRG4,
TGDS, AK2, PIBF1, ACSL1, EPB41L3, NT5C1A, ZNF41, GGA3, KCNE5, RNASE3, LONP1, SLC19A1, ST3GAL3, UPF3A, ZMYM4, PRPH2, PKD2L2, EIF3A, AKAP8, SEC63, TLR2, LRRC58, ITGAL, LOC100507654, SLC7A1,
RRN3P2, PITPNC1, TDRD9, OPALIN, ARHGAP11A, CDC16, CAT, FCAR, FCER1G, TERB1, TPSAB1, ATP8A2, ADAT2, MTO1, RNF24, NMUR1, CD1D, VPS26C, NLRP12, HAPLN4, CUL4A, LOC285627, MKRN2, KLHL8, MTIF3,
AMY2B, MMRN1, JMJD1C, ARMH1, TAOK3, WNK1, SCAND2P, TLR8, GFI1, HNRNPU, RAB27A, ERLIN1, EMILIN2, IL10RB, ELANE, PIWIL4, EEF1E1, MBNL1, DOP1A, DCTN4, SLC26A8, AZU1, MNDA, PROK2, TRAV12-1,
HADHA, MEFV, SLC26A6, TM9SF2, RANBP9, LOC284561, PUS1, IL12RB2, KPLCE, RPA4, NLRP3, POLQ, TEX30, CPEB2, TGFBR1, HAL, RPS6KA1, ZNF33A, CHSY1, GRB2, EGLN1, MYO1G, NUP214, FEZ1, LOC151174,
SLC22A16, ATAD2B, RNASE2, DOCK8, EIF4G3, KCNN2, ARHGAP45, USP12, CD93, SLC66A1, PDE7A, USP32, ADCY10, HYCC2, UTRN, POGLUT1, UCHL5, IRAK3, SPMIP3, KCNAB2, NUCB2, VHL, ZKSCAN8, HOXA6, DRC8,
EME1, ZDHHC6, KIAA1328, CACNA2D4, C1orf162, GPR84, WDR49, TRIB3, ABCB4, PRKDC, CST7, TNFSF13B, RMND1, LRRC8C, ATG7, CLEC5A, LOC100506526, TNF, IRF2BP2, GRIPAP1, IARS1, CEBPA, TUBE1, LOC286190, ASB7,
UBE2G2, LYZ, BAZ1A, PDE6G, OGT, LIPJ, GRPEL2, PTEN, NKG7, HRC, MS4A14, HOXA11, CPAP, RBM5, LYST, ADPGK, BCKDHA, SESN1, DYRK1A, TRAPPC10, CCL23, MS4A7, SIGLEC7, MICAL1, ING1,
RNASE6, CDC14A, ZNF516, LOC153684, MIR17HG, LINC00474, CIDEB, MAP3K7, HUWE1, DENND10P1, INO80D, TIAL1, ETFDH, SIRT7, RREB1, NKAPP1, CAPG, LINS1, TNFAIP8, TNPO1, TSPOAP1, SLC43A1, CNBD2, CYP1B1-AS1, KCNQ5,
PLPPR3, MS4A15, PCNX1, ARFGAP2, ACKR5, SGCG, GUSB, LOC100506014, NSUN5, BAZ2B, LRRC8D, P2RX7, ZNF662, RBM26, CARD8, CDHR1, TMEM65, TMPRSS11B, UPB1, TTTY11, PLCB2, TET3, MYO1F, MS4A3, EDEM3,
ABRAXAS2, RNASE2CP, EPC2, SERPINI2, PTGDS, CSGALNACT2, FGF10, IL17RA, CTDSPL2, INSR, EWSR1, LOC100507443, CEP20, LST1, USP25, CEBPG, FBXL3, SLC38A12, CFD, ARHGAP15, ZNF280D, SNTB1, DCUN1D2, FUT7, MEF2A,
NME9, ZNF311, SPI1, SCN4A, ENOSF1, WDR27, ERN1, EVI2B, TRIM65, S100A12, MEF2D, CARD9, TRIM27, FES, HLX, UCN, SKA1, SENP6, QTGAL, MCM6, KPNA5, TREML2, LOC100506882, LOC255654, INHBC,
TSKS, SATB1, STXBP5, LRIF1, EMC1, SLC15A2, UGGT2, GPR132, RGS18, NIPSNAP3B, SEPSECS, STING1, TRAPPC11, NDST2, ATG16L2, ABCB7, MIS18BP1, GPR34, TMX1, PRAM1, UNC5C, MGC15885, PPP2R3C, ZBTB34, ZNF197,
RUNX1, ANKRD19P, LPL, LMO2, RAD51C, LTB4R, MBD1, LOC100507140, ADCY9, PRTN3, LTV1, FUT4, LOC401320, PHF21A, SIRPB1, TAS2R5, PHIP, TEPSIN, PSAT1, ADGRL2, TYROBP, MCM3AP, MILR1, DDX55, TBP,
MST1, CDC40, CD300LF, DIAPH2, HEXA, TAS2R38, CAMTA2, MYB, IRGM, PNPLA1, H1-6, SMG9, MAN2C1, XIRP1, ZSCAN1, SLC31A1, GIGYF2, RNF220, RBM26-AS1, GATD3, HADHB, STAR, CSF3R, NEU3, RAB3D,
TRPC2, ANP32A-IT1, HBS1L, LOC388692, ITGA7, AFF1, ZNF200, AAK1, EIF3J, SUCNR1, TOMM70, ZXDC, SRGN, SCAF4, TRIM35, AGO4, TARBP1, CCL5, PECAM1, PIH1D1, TOP2B, MPO, ARHGAP30, GTPBP2, ARHGEF3,
PXK, ECHDC1, PLEK

Low expression (174):
ATXN1L, ARL1, PRDM4, ZNF205, VPS35, TMEM256, CETN2, OSCP1, TSEN34, EXOC3-AS1, DOCK7, MAB21L1, FAABTP, TMEM184B, AMPD1, LRRC74A, C17orf100, GLTP, KCTD10, COQ8B, WASHC3, STAM, ARHGAP5, PWP1, HTR7P1,
GOT2, ARL2BP, ATP1B1, SESTD1, SNTB2, MYO7B, TMEM263, ARHGAP21, FOXR2, DDX47, TRIM55, UFD1, CIAO2B, LIPI, SGCA, RABAC1, POLR2C, RCBTB2, JOSD1, SRD5A1, COQ9, DIPK1A, AKTIP, FSCN2, MED31,
ARF5, SIX5, SLC25A3, SSU72, ZNF91, NEDD4L, IDS, MIEF2, TMEM134, SLC35F4, PDZD11, MPZL1, KIF3A, MLF2, ZNF669, DERA, THNSL1, AMFR, TMEM208, SPATA2L, B4GALT4, CMTM1, MTCL1, DNAJC30, RBBP9,
TMEM14A, DYNLL1, SYCP1, PRRT1, DAPL1, CBX7, RAB11FIP5, STRAP, COG4, NDFIP1, TULP3, TXNDC17, CHCHD6, TMTC3, CENPN, UBC, SPATS2, MRPL51, SLC30A10, DMPK, ILDR2, IL11, TRAF4, KRT32, DNAL4,
TBC1D29P, CD59, ARL3, SH3GLB2, EGR4, ZNF577, ZC2HC1A, DNAJA2, MYO1C, SLC41A2, ZMAT3, GNPNAT1, HTR2C, BRMS1, ELOVL6, ZBED8, PHLPP2, SMDT1, KIAA0753, NUP37, KLC3, ACOT7, SMAD1, ZNF232, APOL5,
ORMDL2, SPSB2, GNPTAB, EXT1, LOC100128288, BCL2L1, RTCB, PITRM1, IFT22, RPGRIP1L, TUBB2A, MAP2K4, FBXO21, PAWR, KIFAP3, LRRC42, SCGB1C1, PEX26, URB1-DT, KCTD17, KLF3, DCAF6, PSORS1C3, CHMP1A, C3orf52,
MAP1LC3B, AACS, FCRL1, TRIO, PIERCE1, PSCA, TRAJ41, CLDN5, VPS29, CCDC158, OSBPL3, MROH9, NGFR, CEP290, ALS2, CYB5R3, B4GALNT4, EEA1, CPNE3, KLHL27, SNX7, TMEM234, WWC3, GUK1

Gene set: MONOMAC6
Human acute monocytic leukemia cell line; established from the peripheral blood of a 64-year-old man with relapsed acute monocytic leukemia (AML FAB M5) in 1985 following myeloid metaplasia. Sister cell line of MONO-MAC-1. (BRENDA Tissue and Enzyme Source Ontology, BTO_0002333)
